Organism: Homo sapiens
Source: CellMarker 2.0
Tissue: Kidney
Condition: Kidney cancer

Marker genes (5):
- CDH1 (cadherin 1): experiment (PMID 30814494)
- KRT8 (keratin 8): review (PMID 34020534)
- SDC1 (syndecan 1): experiment (PMID 30814494)
- OCLN (occludin): experiment (PMID 30814494)
- EPCAM (epithelial cell adhesion molecule): experiment (PMID 30814494)

Cell type: Epithelial cell, Kidney, Kidney cancer
Cell Ontology: CL:0000066
Papers: EMT is associated with an epigenetic signature of ECM remodeling genes. Cell death & disease 2019 (PMID 30814494) | scCancer: a package for automated processing of single-cell RNA-seq data in cancer. Briefings in bioinformatics 2021 (PMID 34020534)
